# RPA2 (replication protein A2)

Organism: Homo sapiens
Source: GTRD 20.06
Method: at least one ChIP-seq meta-cluster of the factor in the promoter, -1000 to +100 bp from the transcription start site

Bound genes (8):
DDX11L17, DDX11L5, ENSG00000230021, LINC02684, MTCO3P12, MTCYBP18, MTND6P4, TIMM44
